Gene list: PMC3654875-1755-8794-6-S2-S2-S1.pdf-18-TGFBR2 TGFBR2
Species: Homo sapiens
Database: Enrichr library Rummagene kinases
Study: PMC3654875
Set type: gene sets mined from supplementary tables of open-access papers
Resource: https://rummagene.com/

Genes (53):
- EIPR1 (EARP complex and GARP complex interacting protein 1)
- EMC6 (ER membrane protein complex subunit 6)
- NDC1 (NDC1 transmembrane nucleoporin)
- THBD (thrombomodulin)
- THBS3 (thrombospondin 3)
- THSD7A (thrombospondin type 1 domain containing 7A)
- TIMELESS (timeless circadian regulator)
- TIMM17A (translocase of inner mitochondrial membrane 17A)
- TIMM17B (translocase of inner mitochondrial membrane 17B)
- TIMM23 (translocase of inner mitochondrial membrane 23)
- TIMM23B (translocase of inner mitochondrial membrane 23 homolog B)
- TIMM8A (translocase of inner mitochondrial membrane 8A)
- TIPIN (TIMELESS interacting protein)
- TK1 (thymidine kinase 1)
- TMC5 (transmembrane channel like 5)
- TMEM140 (transmembrane protein 140)
- TMEM14A (transmembrane protein 14A)
- TMEM177 (transmembrane protein 177)
- TMEM43 (transmembrane protein 43)
- TMEM97 (transmembrane protein 97)
- TMPO (thymopoietin)
- TNFSF11 (TNF superfamily member 11)
- TNFSF12 (TNF superfamily member 12)
- TNFSF12-TNFSF13 (TNFSF12-TNFSF13 readthrough)
- TNNT1 (troponin T1, slow skeletal type)
- TNS1 (tensin 1)
- TOMM6 (translocase of outer mitochondrial membrane 6)
- TOMM70 (translocase of outer mitochondrial membrane 70)
- TOP2A (DNA topoisomerase II alpha)
- TPBG (trophoblast glycoprotein)
- TPRKB (TP53RK binding protein)
- TPST1 (tyrosylprotein sulfotransferase 1)
- TRAM2 (translocation associated membrane protein 2)
- TRAPPC3 (trafficking protein particle complex subunit 3)
- TRIM2 (tripartite motif containing 2)
- TRIM68 (tripartite motif containing 68)
- TRIOBP (TRIO and F-actin binding protein)
- TRIP10 (thyroid hormone receptor interactor 10)
- TRIP13 (thyroid hormone receptor interactor 13)
- TRPC1 (transient receptor potential cation channel subfamily C member 1)
- TRPS1 (transcriptional repressor GATA binding 1)
- TSC22D1 (TSC22 domain family member 1)
- TSFM (Ts translation elongation factor, mitochondrial)
- TSPAN13 (tetraspanin 13)
- TSPAN7 (tetraspanin 7)
- TSPYL2 (TSPY like 2)
- TSR1 (TSR1 ribosome maturation factor)
- TTC23 (tetratricopeptide repeat domain 23)
- TTC28 (tetratricopeptide repeat domain 28)
- TTC39A (tetratricopeptide repeat domain 39A)
- TTK (TTK protein kinase)
- TTLL12 (tubulin tyrosine ligase like 12)
- TYW2 (tRNA wybutosine-synthesizing protein 2)
